MZ7-mel
Homo sapiens, Harmonizome dataset GDSC Cell Line Gene Expression Profiles

Set type: cell line
Association: gene-cell line associations by differential expression of gene across cell lines
Measurement: gene expression by microarray

High expression (209):
RLN2, HOXD1, SLC19A2, DOK5, IQCE, CPN1, TSNAX, GPR161, ITPKB, DARS2, MYO5A, TRPM1, IFT81, GPR137B, OSTM1, TDRD7, WFDC1, SDHC, ATP6V1C1, NR4A3, RAB32, EXOC3, MYOZ2, SLC5A4, FNTB,
CREM, ZC3H13, UBL3, KIF17, MYEF2, SOAT1, RLN1, CTNNB1, HTN1, PLN, RCN2, MREG, ATP10A, RCHY1, ANKS1A, STX7, NOX4, RGS20, IMPA1, DSTYK, S100A1, RFPL2, NUP93, METTL9, CA14,
MITF, NPAT, NSG1, SLC16A6, KLHL7, SLC45A2, OCA2, FMO4, ACSL3, PLCL1, DYNLT3, A2M, CTSL, CDK2, MMP8, IARS2, MLANA, EXO1, FYCO1, PCLO, SLC38A6, TOR1AIP1, BTD, TYRP1, RGS1,
FBXL4, AIFM1, SLCO5A1, CYTH3, SLC39A6, IDH3A, SORBS1, SEMA6A, MTX2, IVNS1ABP, LRP12, PDLIM3, QPCT, NARS2, MSRB2, MRPL19, FASTKD2, SLC27A3, PPP2R5A, ATP6V1H, DAAM2, ANKRD6, PDK4, BNIP2, SEPTIN4,
CRTAP, SKIC8, SMS, BCAP29, ACSBG1, CDK5R1, USP46, PAEP, BTG3, ENTPD1, UCHL5, SIRPA, SCUBE2, CYBRD1, GNG11, HTR2B, ADIPOR1, TYR, BIRC7, GJB1, HEXB, ATG3, SNCA, G3BP2, POMP,
RMDN1, TMEM255A, EMCN, GPR143, ITGA9, GPR37, RRAGD, STXBP1, TCFL5, WDR26, GPM6B, YTHDF3, ZNF706, NAGLU, CITED1, SPTBN1, SAMM50, ZFYVE16, RBM3, DNAJC13, EHD4, SORT1, MINPP1, RAP2B, RAB38,
AGA, NDUFB3, USP12, PRKD3, RENBP, SFT2D2, SPART, ST3GAL6, WIPI1, MRPL35, SGCD, PPIP5K2, ASAH1, MYH10, CHST11, BLZF1, SH3BP5, EN2, DERA, GYG2, NEK4, BCL2A1, S100B, PMEL, CTSK,
ATP5PF, GPD2, MINDY2, SLC25A40, ZBTB10, MBTPS2, TPST1, TBXA2R, CHPT1, PIGA, INPP4B, SNX1, HNRNPH2, PTCRA, ABCG5, IL1RAP, RAB27A, CD302, SNUPN, LSM3, SPHAR, LYRM2, PLXNC1, PHTF2, TBC1D16,
PIR, APOLD1, MAD1L1, CPB2, HEXA, CYTL1, SLC25A4, ACP5, AVPI1

Low expression (302):
SNX15, ALDH3A1, SVEP1, SAA4, NFKBIL1, SYNGR3, RPL37A, BSDC1, APBA3, PLCB3, USP9X, RASSF7, ARHGEF7, RLF, DAPP1, GUCY1B2, SRRM2, PPP1R10, TNFRSF25, RECQL5, H4C5, OLR1, LRP5L, MORC2, RAB35,
PRKCA, PRKD2, RNF122, ARMC6, BRD2, LIMD1, GAL, DNAI7, CCR7, KLK3, NAALAD2, KCNA3, RPL27A, KCNQ2, RTN3, UBXN4, RBM4, CNGB1, ZFC3H1, CTDNEP1, TRAFD1, GPR39, FGF18, AQP7, DDAH2,
LAT2, EPB41L4B, TFAP2B, NUFIP1, GPATCH1, FA2H, RNF121, CAMK2G, CRISPLD2, PODXL, AQP1, CEP250, FGF5, SUPT5H, MYH8, KDM2A, NPTX1, YIPF1, SPON1, RSBN1, UBXN6, CD1E, TGFB1, PLAAT1, SLC4A5,
MZF1, CELP, IL15RA, TFE3, CYP2C18, ASNS, GGA3, TRIM29, MEN1, IKBKB, DDX54, BRD4, CPSF1, NSD3, CRYBG1, SIRT7, TM4SF1, RING1, HRH3, ADGRL3, ATP2A3, RASGRP2, OLFM4, MAGEA11, SLC28A3,
FAU, ASS1, PSMD3, CBLIF, TUG1, RPRM, CELSR3, RFNG, ZNF574, NRXN2, BRF2, RPGRIP1, CAMTA1, APOA1, PKP2, ZNF205, BMP3, HS3ST3A1, KAT8, VIP, BCAS4, GOLGA3, PRKCG, DGCR8, FGD6,
IFITM1, ZNF609, RFX2, SULT2B1, KMT2A, NLGN4Y, DCUN1D2, SLC26A3, PSD4, COL5A1, FLNB, OASL, ATF5, CAMKK2, PITX1, TBL1X, PKD1, MAGI1, CLK4, MMRN2, OFD1, PAWR, P2RY2, TTF1, CDC42SE2,
CA9, AGO3, AFDN, ZCCHC10, IRF3, ZAP70, DHRS1, RPP21, CHRND, LRRC61, PRRC2A, CRYGD, LSM14A, FLNC, NTRK1, CDH10, LLGL1, OTULINL, MMP11, CAMLG, ADORA2A, CHST7, BRSK2, KAT6A, SMARCC2,
GFOD2, DGKD, TOP3B, MIER2, TAF7, GSTA1, BBOX1, ZNF345, YARS1, LUC7L, SOD3, AOC2, FBXL12, QTGAL, ZNF576, ZNF500, NTRK3, CUZD1, LRIG1, SLC38A1, SEC24C, TUT7, DXO, GTPBP3, KDM6B,
E2F4, CDR2L, CA1, SLC2A5, NSUN5P2, GGT1, ZBTB7A, TNP1, PPP6R2, RANBP3, RCC1, DNAI2, ZNF282, CCDC57, PAF1, ABCG4, TPBG, SLC6A3, GRWD1, CABP2, CALCOCO1, MARS1, OSBP2, GLDC, PACRG,
FLT3, SYT17, TCF3, TXNL4B, CHMP1A, SPEN, GTF2F1, ZFAND3, PLD3, SPPL2B, SGF29, CAMKV, TM4SF5, LIN37, UGT1A6, MYCBP2, DENND2A, DHX16, LIME1, CPS1-IT1, HDAC7, OTUB1, LTBP1, XAB2, INTS6,
EEF1A2, GPR27, ACIN1, SOCS3, LUC7L3, FOLH1, UPF3A, LARS1, CABP1, RNF40, SEMA3F, SERPINB10, FAF2, ZNF224, ELSPBP1, FAIM2, NOSIP, TIAL1, CCDC25, TBX4, GTF2A1, PRR14, PTPRE, TUBA4A, SYT1,
LMO4, VEGFA, BTC, DDIT4, KCNN3, SF1, CR2, ACADVL, PDGFRA, ADRA1B, DBT, ZBTB3, TSHR, SOX9, CMTR1, DPF2, RABEP2, KIR3DL1, TM7SF2, NTN3, PARD6B, CACNG5, CLDN10, CIAO3, HS6ST1,
SLC22A1, HBD
